visual epilepsy
Saccharomyces cerevisiae S288C, Alliance of Genome Resources disease annotations

Visual seizures mainly present as epileptic auras, but can be simple hallucinations related with an occipital origin, or complex hallucinations associated with more anterior regions of the brain. The appearance of lateralised visual phenomena suggests an origin located in the contralateral hemisphere.

Identifier: DOID:11832
Synonyms: childhood occipital visual epilepsy; COVE; Gastaut syndrome; idiopathic childhood occipital epilepsy, Gastaut type; late onset benign occipital epilepsy; Sensory Seizure
Parent terms: is a epilepsy; is a visual cortex disease; is a Neurologic Manifestations
Child terms with annotated genes: PHGDH deficiency (2); PSAT deficiency (1); hypoparathyroidism-retardation-dysmorphism syndrome (1); myoclonic-atonic epilepsy (3); syndromic X-linked intellectual disability 5 (1); microcephaly, seizures, and developmental delay (1); multiple congenital anomalies-hypotonia-seizures syndrome (4); hypermethioninemia due to adenosine kinase deficiency (1); infantile cerebral and cerebellar atrophy with postnatal progressive microcephaly (1); optic atrophy 10 (1); Partington syndrome (1)
Evidence codes: IEA electronic annotation

Associated genes (2):
- CCH1 (calcium channel protein CCH1): implicated via orthology, IEA based on CACNA1D (Hsa)
- RSP5 (NEDD4 family E3 ubiquitin-protein ligase): implicated via orthology, IEA based on HECW2 (Hsa)

Further genes annotated to more specific terms (17):
TPP1, GPI1, TCA17, GPI16, YHP1, YIM1, SER1, DIC1, VAS1, ADO1, MCD4, SPT14, SER33, PAC2, SRB4, APS1, SER3
